GO term: mitochondrial envelope
Species: Nakaseomyces glabratus CBS 138
Database: Gene Ontology annotations
Description: The double lipid bilayer enclosing the mitochondrion and separating its contents from the cell cytoplasm; includes the intermembrane space.
Identifier: GO:0005740
Parent terms: is a organelle envelope; part of mitochondrion
Child terms with annotated genes: mitochondrial intermembrane space (3); mitochondrial membrane (15)
Aspect: cellular component
Evidence codes: IEA electronic annotation

Genes annotated directly (2):
- CAGL0A03784g: located in, IEA
- SDH4 (succinate dehydrogenase membrane anchor subunit SDH4): located in, IEA

Further genes annotated to more specific terms (18):
CAGL0F03685g, MDM34, CAGL0E04928g, CAGL0F08085g, CAGL0I05720g, GEM1, CAGL0C01793g, CAGL0J08976g, HOG1, PGS1, CAGL0B03608g, HSP60, CAGL0C03652g, CAGL0I04796g, RIP1, CAGL0D03102g, CAGL0A03927g, CAGL0B00682g
